Organism: Drosophila melanogaster
Source: Gene Ontology annotations
Aspect: biological process
Evidence codes: IBA biological aspect of ancestor; IGI genetic interaction; IMP mutant phenotype

Genes annotated directly (11):
- Tomosyn (tomosyn): involved in, IMP PMID:22042858
- dj-1beta (dj-1beta): involved in, IMP PMID:30540251
- Csp (Cysteine string protein): involved in, IGI with GluRIIC PMID:25859184; IBA
- Plc21C (Phospholipase C at 21C): involved in, IGI with GluRIIC PMID:25859184
- Syt1 (Synaptotagmin 1): involved in, IMP PMID:23283333
- Dysb (Dysbindin): involved in, IMP PMID:25972187
- Galphaq (G protein alpha subunit q): involved in, IGI with GluRIIC PMID:25859184
- comt (comatose): involved in, IGI with Dysb PMID:25972187
- Fmr1 (Fragile X messenger ribonucleoprotein 1): involved in, IMP PMID:24046358
- CASK (CASK): involved in, IGI with Nrx-1 PMID:19379781; IMP PMID:19379781
- Syp (Syncrip): involved in, IMP PMID:25171887

Further genes annotated to more specific terms (18):
jeb, egr, Alk, dysc, Dcp-1, hiw, wgn, Nadsyn, KaiR1D, VGlut, Nmnat, FMRFa, slo, Ank2, ohgt, spas, GluRIIA, CG1909

GO term: regulation of neuromuscular synaptic transmission
Any process that modulates the frequency, rate or extent of neuromuscular synaptic transmission.
Identifier: GO:1900073
Parent terms: is a modulation of chemical synaptic transmission
Regulates: regulates neuromuscular synaptic transmission
Child terms with annotated genes: negative regulation of neuromuscular synaptic transmission (11); positive regulation of neuromuscular synaptic transmission (8)
